# regulation of generation of precursor metabolites and energy

Organism: Canis lupus familiaris
Source: Gene Ontology annotations
Aspect: biological process
Evidence codes: IEA electronic annotation

Any process that modulates the frequency, rate or extent of the chemical reactions and pathways resulting in the formation of precursor metabolites, substances from which energy is derived, and the processes involved in the liberation of energy from these substances.

Genes annotated directly (2):
- CHCHD2 (coiled-coil-helix-coiled-coil-helix domain containing 2): involved in, IEA
- CXXC5 (CXXC finger protein 5): involved in, IEA

Further genes annotated to more specific terms (74):
- A0A8I3MLJ4
- A0A8I3NPM4
- A0A8I3P812
- A0A8I3PDM7
- ABCD1 (ATP binding cassette subfamily D member 1)
- ACTN3 (actinin alpha 3)
- CBFA2T3 (CBFA2/RUNX1 partner transcriptional co-repressor 3)
- CDK1 (cyclin dependent kinase 1)
- COX7A1 (cytochrome c oxidase subunit 7A1)
- COX7A2
- COX7A2L (cytochrome c oxidase subunit 7A2 like)
- COXFA4L2 (cytochrome c oxidase hypoxia associated subunit FA4L2)
- DYRK2 (dual specificity tyrosine phosphorylation regulated kinase 2)
- EP300 (E1A binding protein p300)
- EPM2AIP1 (EPM2A interacting protein 1)
- ETFRF1 (electron transfer flavoprotein regulatory factor 1)
- FLCN (folliculin)
- GSK3B (glycogen synthase kinase 3 beta)
- HDAC4 (histone deacetylase 4)
- HIF1A (hypoxia inducible factor 1 subunit alpha)
- IFNAR1 (interferon alpha and beta receptor subunit 1)
- IFNLR1 (interferon lambda receptor 1)
- IGF1 (insulin like growth factor 1)
- IL10RB (interleukin 10 receptor subunit beta)
- INPP5K (inositol polyphosphate-5-phosphatase K)
- INS (insulin)
- INSR (insulin receptor)
- IRS1 (insulin receptor substrate 1)
- IRS2 (insulin receptor substrate 2)
- ISCU (iron-sulfur cluster assembly enzyme)
- JMJD8 (jumonji domain containing 8)
- LOC119863903 (cytochrome c oxidase subunit 7A2, mitochondrial)
- MACROH2A1 (macroH2A.1 histone)
- MLXIPL (MLX interacting protein like)
- NCOR1 (nuclear receptor corepressor 1)
- NOP53 (NOP53 ribosome biogenesis factor)
- NUPR1 (nuclear protein 1, transcriptional regulator)
- OGT (O-linked N-acetylglucosamine (GlcNAc) transferase)
- OPN3 (opsin 3)
- PASK (PAS domain containing serine/threonine kinase)
- PFKFB1 (6-phosphofructo-2-kinase/fructose-2,6-biphosphatase 1)
- PHKA1 (phosphorylase kinase regulatory subunit alpha 1)
- PINK1 (PTEN induced kinase 1)
- PNPT1 (polyribonucleotide nucleotidyltransferase 1)
- PPIF (peptidylprolyl isomerase F)
- PPP1CA (protein phosphatase 1 catalytic subunit alpha)
- PPP1R3A (protein phosphatase 1 regulatory subunit 3A)
- PPP1R3B (protein phosphatase 1 regulatory subunit 3B)
- PPP1R3C (protein phosphatase 1 regulatory subunit 3C)
- PPP1R3D (protein phosphatase 1 regulatory subunit 3D)
- PPP1R3E (protein phosphatase 1 regulatory subunit 3E)
- PPP1R3F (protein phosphatase 1 regulatory subunit 3F)
- PPP2CA (protein phosphatase 2 catalytic subunit alpha)
- PRELID1 (PRELI domain containing 1)
- PRKACA (protein kinase cAMP-activated catalytic subunit alpha)
- PRKAG1 (protein kinase AMP-activated non-catalytic subunit gamma 1)
- PRKAG2 (protein kinase AMP-activated non-catalytic subunit gamma 2)
- PRKAG3 (protein kinase AMP-activated non-catalytic subunit gamma 3)
- PRXL2C (peroxiredoxin like 2C)
- PSEN1 (presenilin 1)
- PTH (parathyroid hormone)
- SHMT2 (serine hydroxymethyltransferase 2)
- SIRT3 (sirtuin 3)
- SIRT6 (sirtuin 6)
- SLC25A33 (solute carrier family 25 member 33)
- SLC2A6 (solute carrier family 2 member 6)
- STARD7 (StAR related lipid transfer domain containing 7)
- TEFM (transcription elongation factor, mitochondrial)
- TIGAR (TP53 induced glycolysis regulatory phosphatase)
- TRAP1 (TNF receptor associated protein 1)
- TRIM63 (tripartite motif containing 63)
- TRPV4 (transient receptor potential cation channel subfamily V member 4)
- VCP (valosin containing protein)
- ZBTB7A (zinc finger and BTB domain containing 7A)

Identifier: GO:0043467
Parent terms: is a regulation of metabolic process
Regulates: regulates generation of precursor metabolites and energy
Child terms with annotated genes: regulation of glycolytic process (25); regulation of pentose-phosphate shunt (1); regulation of cellular respiration (33); regulation of fermentation (1); regulation of glycogen metabolic process (20); regulation of mitochondrial ATP synthesis coupled electron transport (2)
